Phenotype: lipidosis
Species: Mus musculus
Database: Mouse Genome Informatics, Mammalian Phenotype annotations of single-gene genotypes
Description: abnormal fat metabolism with increased accumulation of specific lipids in tissue
Identifier: MP:0008570
Parent terms: is a increased lipid level

Genes whose perturbation gives this phenotype (8):
- Phyh (phytanoyl-CoA hydroxylase): Phyh<tm1Safe>/Phyh<tm1Safe> PMID:19004801
- Acadl (acyl-Coenzyme A dehydrogenase, long-chain): Acadl<tm1Uab>/Acadl<tm1Uab> PMID:9861014
- Pex7 (peroxisomal biogenesis factor 7): Pex7<tm1Nbra>/Pex7<tm1Nbra> PMID:20060764
- Abcg1 (ATP binding cassette subfamily G member 1): Abcg1<tm1Dgen>/Abcg1<tm1Dgen> PMID:18322240
- Chd2 (chromodomain helicase DNA binding protein 2): Chd2<Gt(RRBO46)Byg>/Chd2<+> PMID:16810678
- Apoc3 (apolipoprotein C-III): Apoc3<tm1Unc>/Apoc3<tm1Unc> PMID:15734841
- Npc2 (NPC intracellular cholesterol transporter 2): Npc2<tm1Plob>/Npc2<tm1Plob> PMID:23843985
- Npc1 (NPC intracellular cholesterol transporter 1): Npc1<m1N>/Npc1<m1N> PMID:23843985
